Gene class: Adipose visceral - Mesothelial cells (cell type enriched in tissue)
Species: Homo sapiens
Database: Human Protein Atlas

Genes (621):
AADAC, AADACL2, AARD, ABHD12B, ACSBG2, ACSM1, ACSM3, ADAMTS3, ADGRA3, ADGRD1, ADGRG6, AJUBA, ALDH1A2, ALDH3A1, ALDH3B1, ALOX15, AMHR2, AMMECR1, ANGPTL7, ANKRD18A, ANKRD30B, ANKRD33B, ANOS1, ANXA8, ANXA8L1,
ANXA9, AP1M2, APLP1, ARFGEF3, ARHGAP44, ARHGEF35, ARHGEF5, ARL4D, ARMS2, ARNT2, ARSL, ASIC2, ASIC3, ASPG, ASPHD1, ASTN1, ATP1B1, ATP7B, ATRNL1, B3GNT7, B4GALNT4, BAIAP2, BARX2, BCAR3, BCHE,
BCO1, BCO2, BEAN1, BEX1, BEX2, BICDL1, BLACAT1, BMP3, BNC1, BRINP2, BTNL8, C10orf105, C10orf67, C11orf52, C13orf46, C1orf226, C1QL1, C1QL4, C2CD4D, C2orf15, C3orf52, C4B, C6orf132, CA11, CA9,
CACNA2D3, CACNG4, CADM4, CALB2, CAMSAP3, CARNS1, CBLC, CBLN2, CCBE1, CCDC120, CCDC183, CCKBR, CD200, CD244, CDC42BPG, CDCA7L, CDCP1, CDH1, CDH3, CDKL2, CDON, CDS1, CFAP43, CFAP46, CFAP91,
CFB, CFC1, CFTR, CGN, CGNL1, CHAC1, CHST4, CLCNKB, CLDN1, CLDN15, CLDN16, CLIC3, CLIP4, CLUL1, CMYA5, CNKSR2, CNTNAP2, COBL, COBLL1, COL8A1, COX6B2, CPA4, CPNE5, CPO, CRB2,
CRB3, CRLS1, CSDC2, CST6, CTAGE1, CTXN1, CXADR, CXCL6, CYP21A2, CYP2J2, CYP2S1, DAPK1, DAW1, DCDC1, DDX25, DECR2, DHODH, DIRAS1, DISP1, DLEC1, DLGAP1, DLGAP2, DMKN, DNAAF3, DNAH5,
DNAI7, DNAJC22, DOCK3, DOCK5, DPP10, DPP4, DPP6, DPYS, DRC11, DRC7, DSC3, DSCAML1, DSE, DSP, EDARADD, EDN2, EEF1A2, EFNA5, EFNB3, ELMO3, EMB, EMX1, ENOX1, ENTREP2, EPCIP,
EPHA5, EPHB6, EPN3, EPPK1, EPS8L1, ERBB3, ERBB4, ERC2, ERICH5, ERLN, ESRP2, ESYT3, EVPL, EXTL3, EZR, FAAH2, FAM110C, FAM153A, FAM163A, FAM167A, FAM221A, FAM3B, FAM53A, FAXC, FBXL16,
FBXO2, FGF1, FGF9, FGFR2, FHIP1A, FLRT3, FMN2, FOXO6, FRAS1, FUZ, FXYD7, GADL1, GAL3ST1, GAL3ST2, GAL3ST3, GALNT9, GARIN5B, GAS1, GATA5, GATA6, GCNT1, GJA1, GJA3, GLB1L2, GMPR,
GOLT1A, GPM6A, GPR143, GPRIN2, GRAMD1C, GRAMD2A, GRB7, GRHL3, GRIK5, GRIN1, GRIP1, GSDME, H6PD, HCN1, HEG1, HHIP, HMGCS2, HMSD, HOOK1, HP, HPR, HPSE, HS3ST1, HS3ST6, HSD17B6,
IFNE, IFNLR1, IGFBP1, IGFL2, IGHG4, IGSF9, IL16, IL17RE, IL18, IL20, IL22RA1, ILDR2, INMT, INSYN2B, IQANK1, ISL1, ISM2, ITLN1, ITLN2, KBTBD12, KCNA4, KCNAB3, KCNH5, KCNJ16, KCNJ4,
KCNJ9, KCNK5, KCNT2, KCTD14, KCTD19, KCTD4, KCTD8, KDF1, KIAA2012, KIF21A, KIRREL2, KLC3, KLF5, KLHL32, KLK1, KLK10, KLK11, KLK12, KLK5, KLK6, KLK7, KLK8, KNDC1, KRT18, KRT19,
KRT5, KRT7, KRT8, KRT80, LCN12, LGALS2, LHX9, LINGO4, LMNTD2, LPAR5, LRP2, LRRC36, LRRC38, LRRC43, LRRC61, LRRIQ1, LRRN1, LRRN4, LRRTM1, LSR, LY6G6C, LYPD6, MACROD2, MAEL, MAGIX,
MAL2, MAMSTR, MAP3K21, MAP3K9, MAPK15, MAPK8IP2, MARVELD2, MARVELD3, MATCAP2, MBNL3, MCHR2, MCTP2, MEIOB, MET, MFAP3L, MGARP, MICAL2, MINDY1, MISP, MIXL1, MMP24, MSI1, MSLN, MSLNL, MST1,
MST1R, MTMR7, MTUS2, MUC1, MUC16, MUCL3, MYO5B, MYRF, NALF1, NEBL, NECAB1, NEK5, NELL1, NELL2, NEO1, NEU4, NHERF1, NHERF4, NHSL3, NIPAL3, NKX2-8, NOS1AP, NPAS1, NPFFR1, NPFFR2,
NPHS1, NPY4R, NPY4R2, NR2E3, NR2F1, NRG4, NSG1, NTF4, NTNG1, NUGGC, NUP62CL, NXPH2, OBSCN, OBSL1, ODAD2, OGDHL, OGFRL1, OGN, OMD, OR4N2, OSCP1, OSR1, OVCH2, PACRG, PAH,
PAK6, PALS2, PANX2, PARD6B, PATJ, PCDHA12, PCDHAC2, PCLO, PCP4, PCSK4, PDIA2, PDZK1IP1, PEX5L, PHGDH, PHLPP2, PHYHIP, PICK1, PIP5K1B, PITPNM3, PKD1L3, PKD2, PKHD1L1, PKP2, PLCD3, PLCL1,
PLEK2, PLEKHB1, PLEKHG4B, PLLP, PLPP4, PLS1, PLXNB1, PPIL6, PPL, PPP1R13L, PPP2R2C, PPP4R4, PRG4, PRKCZ, PRKD1, PROSER2, PRPH, PRR15, PRR15L, PRSS16, PSAPL1, PTPN13, PTPRQ, PTPRT, PTPRZ1,
PWWP3B, RAB11FIP3, RAB17, RAB36, RAB40A, RAET1E, RAET1G, RAP1GAP, RASEF, RASSF6, RASSF7, RAX2, RBFOX1, REC8, REEP1, RFLNA, RFX8, RGS4, RGS8, RHPN2, RIC3, RIMS2, RIPK4, RNF182, RNF227,
RNF39, RNF43, RNLS, ROBO3, RORC, RPRM, RRAS2, RSPH1, RSPO1, RTN4R, SACK1A, SACK1B, SACK1H, SAMD12, SBK2, SCAND3, SCEL, SCN2A, SCNN1A, SDR42E1, SEC14L4, SEC14L6, SEMA3B, SEMA6D, SERPINB10,
SERPINE3, SERTM1, SEZ6L2, SGMS2, SGO2, SGPP2, SH2D5, SH3BP4, SH3GL2, SH3GL3, SIAH3, SIX2, SIX4, SLAIN1, SLC12A8, SLC16A1, SLC22A5, SLC25A23, SLC28A3, SLC39A8, SLC44A5, SLC47A2, SLC4A4, SLC4A9, SLC6A3,
SLC6A4, SLC7A4, SLC9C2, SLITRK2, SLPI, SMIM1, SMKR1, SMPD3, SMPDL3B, SMTNL2, SNCA, SOX6, SPANXB1, SPDYE16, SPEF1, SPINT1, SPRR2F, SPTBN2, SPTBN4, SSTR3, SSTR5, SSX2IP, STAP2, STK26, STK33,
SUCO, SULF1, SUSD3, SYN1, SYT17, SYT4, SYT9, TCEAL2, TCEAL6, TEKT2, TFAP2C, TFPI2, TGM1, TH, THEM5, THSD4, TINCR, TJP3, TM4SF1, TMC5, TMEM125, TMEM151A, TMEM238, TMEM26, TMEM98,
TMOD1, TMPRSS3, TNFSF14, TNK1, TNNT1, TNNT2, TOB1, TOM1L1, TPRN, TRIM29, TRIM71, TRNP1, TRPM3, TRPV6, TSPAN5, TSPOAP1, TSPYL1, TTC22, TTC9, TUFT1, UBXN10, UPK1B, UPK3B, USP43, VIPR2,
VSIG2, VSNL1, VTN, VWA7, WFDC2, WHRN, WNK4, WNT10A, WNT2B, WNT4, WNT7B, WT1, WWC1, ZBTB7C, ZBTB8B, ZFP42, ZFPM2, ZFR2, ZNF185, ZNF556, ZNRF3
